# Parkinson's disease 14

Organism: Caenorhabditis elegans
Source: Alliance of Genome Resources disease annotations
Evidence codes: IEA electronic annotation

A late-onset Parkinson disease that has material basis in homozygous mutation in the PLA2G6 gene on chromosome 22q13.

Associated genes (3):
- ipla-2 (Intracellular phospholipase A2): implicated via orthology, IEA based on PLA2G6 (Hsa), iPLA2-VIA (Dme)
- C45B2.6 (phospholipase A2): implicated via orthology, IEA based on PLA2G6 (Hsa), Pla2g6 (Mmu), iPLA2-VIA (Dme)
- ipla-3 (Phospholipase A(2);phospholipase A2): implicated via orthology, IEA based on PLA2G6 (Hsa), Pla2g6 (Mmu), iPLA2-VIA (Dme)

Identifier: DOID:0060900
Synonyms: autosomal recessive Parkinson's disease 14; autosomal recessive Parkinson disease 14; PARK14
Parent terms: is a autosomal recessive disease; is a late onset Parkinson's disease; is a dystonia
